Organism: Drosophila melanogaster
Source: FlyEnrichr library GO Cellular Component 2018
Set type: genes annotated to a Gene Ontology cellular component

Genes (35):
Afti, AP-1-2beta, AP-1gamma, ArfGAP3, Arfip, Arl1, Arl5, ATP7, ATP8A, brun, CG10365, CG15099, CG31729, CG4301, CG7083, CG9981, Chc, Csas, Gga, Golgin104, IPIP, Lerp, lqfR, Pi4KIIalpha, PICK1,
Rab30, Rab32, Rab9, sau, Scamp, Sec71, Sys1, Trs33, Tsp68C, Vps52

Set: trans-Golgi network (GO:0005802)
